Organism: Homo sapiens
Source: Harmonizome dataset Pathway Commons Protein-Protein Interactions
Set type: interacting protein
Association: protein-protein associations from low-throughput or high-throughput protein-protein interaction data
Measurement: association by data aggregation

Genes (8):
- BCAN (brevican)
- BGN (biglycan)
- CSPG4 (chondroitin sulfate proteoglycan 4)
- CSPG5 (chondroitin sulfate proteoglycan 5)
- DCN (decorin)
- ELAVL1 (ELAV like RNA binding protein 1)
- NCAN (neurocan)
- VCAN (versican)

Set: CHSY1
chondroitin sulfate synthase 1. This gene encodes a member of the chondroitin N-acetylgalactosaminyltransferase family. These enzymes possess dual glucuronyltransferase and galactosaminyltransferase activity and play critical roles in the biosynthesis of chondroitin sulfate, a glycosaminoglycan involved in many biological processes including cell proliferation and morphogenesis. Decreased expression of this gene may play a role in colorectal cancer, and mutations in this gene are a cause of temtamy preaxial brachydactyly syndrome. [provided by RefSeq, Dec 2011] (NCBI Entrez Gene Database, 22856)
Link: http://www.ncbi.nlm.nih.gov/gene/22856
